GO term: membrane fusion
Species: Caenorhabditis elegans
Database: Gene Ontology annotations
Description: The membrane organization process that joins two lipid bilayers to form a single membrane.
Identifier: GO:0061025
Synonyms: cellular membrane fusion
Parent terms: is a membrane organization
Child terms with annotated genes: organelle membrane fusion (38)
Aspect: biological process
Evidence codes: IBA biological aspect of ancestor; IEA electronic annotation; IMP mutant phenotype; ISS sequence or structural similarity

Genes annotated directly (5):
- egl-18 (Putative transcription factor egl-18): involved in, IMP PMID:12399309
- fer-1 (C2 domain-containing protein;Sperm vesicle fusion protein fer-1): involved in, IMP PMID:7298721; IBA
- spe-10 (Palmitoyltransferase spe-10): involved in, IMP PMID:2744235
- syx-3 (Putative syntaxin-3): involved in, ISS PMID:10421575
- uso-1 (Uso1_p115_head domain-containing protein): involved in, IBA

Genes annotated directly: involved in, IEA (4):
use-1, sec-20, syx-18, syx-6

Further genes annotated to more specific terms (36):
- snap-29 (Soluble NSF attachment protein 29)
- gos-28 (Golgi SNAP receptor complex member 1)
- lst-4 (PX domain-containing protein;Sorting nexin lst-4)
- sec-22 (Vesicle-trafficking protein SEC22b)
- snx-1 (PX domain-containing protein)
- rab-7 (Ras-related protein Rab-7a)
- vps-41 (Vacuolar protein sorting-associated protein 41 homolog)
- syx-17 (t-SNARE coiled-coil homology domain-containing protein)
- memb-2 (Golgi SNAP receptor complex member 2)
- snb-1 (Synaptobrevin-1)
- unc-64 (Syntaxin-1A homolog)
- snb-6 (V-SNARE coiled-coil homology domain-containing protein)
- vamp-7 (V-SNARE coiled-coil homology domain-containing protein)
- vamp-8 (V-SNARE coiled-coil homology domain-containing protein)
- syx-2 (Putative syntaxin-2)
- snt-6 (C2 domain-containing protein)
- T27E4.1 (C2 domain-containing protein)
- aex-4 (t-SNARE protein aex-4)
- snb-2 (V-SNARE coiled-coil homology domain-containing protein)
- syx-5 (Putative syntaxin-5)
- ric-4 (Synaptosomal-associated protein)
- memb-1 (Golgi SNAP receptor complex member 2 homolog memb-1)
- snb-7 (V-SNARE coiled-coil homology domain-containing protein)
- vps-18 (Vacuolar protein sorting-associated protein 18 homolog)
- ykt-6 (synaptobrevin family protein)
- Y60A3A.19 (Protein YIPF)
- vps-8 (Vacuolar protein sorting-associated protein 8 central domain-containing protein;Vps8 domain-containing protein)
- snt-4 (C2 domain-containing protein)
- F32D8.14 (Protein YIPF)
- vti-1 (t-SNARE coiled-coil homology domain-containing protein)
- syx-7 (t-SNARE coiled-coil homology domain-containing protein)
- epg-5 (Ectopic P granules protein 5)
- syx-16 (t-SNARE coiled-coil homology domain-containing protein)
- snx-6 (PX domain-containing protein;Sorting nexin/Vps5-like C-terminal domain-containing protein)
- snb-5 (Synaptobrevin-like protein 5)
- syx-4 (Putative syntaxin-4)
